Organism: Mus musculus
Source: ChIP-Atlas target genes
Method: ChIP-seq peaks within 1 kb of the transcription start site, averaged over public experiments; at most 1,000 genes are listed

Genes ranked by mean peak score (15):
- Oasl1 (2'-5' oligoadenylate synthetase-like 1)
- Sspn (sarcospan)
- Asmt (acetylserotonin O-methyltransferase)
- Zcchc8 (zinc finger, CCHC domain containing 8)
- Mkx (mohawk homeobox)
- Adgre4 (adhesion G protein-coupled receptor E4)
- Ifnz (interferon zeta)
- Spata31e2 (spermatogenesis associated 31 subfamily E member 2)
- Otud4 (OTU domain containing 4)
- Atl3 (atlastin GTPase 3)
- Dux (double homeobox)
- Ints10 (integrator complex subunit 10)
- Gtf2h4 (general transcription factor II H, polypeptide 4)
- 1110004F10Rik (RIKEN cDNA 1110004F10 gene)
- Sfi1 (Sfi1 homolog, spindle assembly associated (yeast))

Factor: Tfam (transcription factor A, mitochondrial)
